# MINDY2

Organism: Homo sapiens
Source: miEAA, miRTarBase mature

microRNAs (39):
- hsa-miR-124-3p
- hsa-miR-192-5p
- hsa-miR-197-3p
- hsa-miR-3147
- hsa-miR-3185
- hsa-miR-3190-5p
- hsa-miR-335-5p
- hsa-miR-375-3p
- hsa-miR-3942-3p
- hsa-miR-409-3p
- hsa-miR-411-5p
- hsa-miR-4252
- hsa-miR-4425
- hsa-miR-4435
- hsa-miR-4438
- hsa-miR-450b-3p
- hsa-miR-4524a-3p
- hsa-miR-4524b-3p
- hsa-miR-4670-3p
- hsa-miR-4755-3p
- hsa-miR-4781-3p
- hsa-miR-4802-3p
- hsa-miR-494-3p
- hsa-miR-5089-5p
- hsa-miR-510-3p
- hsa-miR-5100
- hsa-miR-5580-5p
- hsa-miR-6077
- hsa-miR-619-5p
- hsa-miR-6504-3p
- hsa-miR-6513-5p
- hsa-miR-6728-5p
- hsa-miR-6759-3p
- hsa-miR-6823-5p
- hsa-miR-6832-5p
- hsa-miR-6851-3p
- hsa-miR-7-5p
- hsa-miR-7151-3p
- hsa-miR-769-3p
